nuclear histone mRNA catabolic process (GO:0071045)
Homo sapiens, miEAA, GO Annotations indirect mature

microRNAs (7):
- hsa-miR-190a-3p
- hsa-miR-5011-5p
- hsa-miR-5007-3p
- hsa-let-7e-5p
- hsa-miR-627-3p
- hsa-miR-106b-3p
- hsa-miR-335-3p
